Organism: Caenorhabditis elegans
Source: WormBase anatomy annotations
Further genes annotated only to more specific terms: 689

Genes expressed here: enriched, WBPaper00061340 (300):
acs-2, acs-4, air-2, arrd-1, aspm-1, atg-10, atz-1, B0222.1, B0281.5, bmk-1, bra-1, bub-1, C03C10.5, C03D6.9, C06E1.1, C08F1.10, C08F1.6, C08F8.15, C09G4.4, C12D5.4, C24H12.1, C33E10.1, C36B1.14, C39B5.2, C40A11.4,
C41D11.9, C43D7.8, C50F4.6, C52A10.3, capg-2, cav-1, cdk-1, cdk-2, cdl-1, cdt-1, cec-8, ced-11, ced-8, ceh-37, ceh-43, ces-1, chaf-1, chk-1, cht-1, citk-2, cks-1, clc-24, clec-12, clec-196, clec-266,
cnt-2, col-111, cpf-1, crn-1, ctf-18, ctf-4, ctf-8, cutl-20, cya-1, cyb-1, cyb-3, cyd-1, cye-1, dgn-1, div-1, dmd-5, droe-4, dsl-1, dsl-2, duxl-1, erh-2, F10C1.9, F14B6.3, F15A4.2, F21D9.11,
F22E5.20, F26F4.8, F29G9.1, F33E2.5, F33H2.3, F34D6.1, F36H5.13, F39F10.4, F44E5.5, F45C12.17, F45D11.5, F48E3.6, F49B2.9, F53H1.4, F55C9.14, F57G9.3, F58D2.3, fbxa-103, fbxb-1, fbxb-10, fbxb-100, fbxb-102, fbxb-104, fbxb-107, fbxb-108,
fbxb-11, fbxb-15, fbxb-18, fbxb-19, fbxb-25, fbxb-26, fbxb-35, fbxb-36, fbxb-37, fbxb-40, fbxb-41, fbxb-45, fbxb-51, fbxb-52, fbxb-54, fbxb-60, fbxb-62, fbxb-65, fbxb-66, fbxb-67, fbxb-7, fbxb-70, fbxb-71, fbxb-72, fbxb-75,
fbxb-78, fbxb-8, fbxb-88, fbxc-14, fbxc-18, fbxc-20, fbxc-25, fbxc-29, fbxc-36, fbxl-2, fbxl-5, fzy-1, gem-4, gfi-3, gmap-1, gmn-1, hasp-1, hcp-2, hcp-4, hcp-6, her-1, hil-2, hil-3, his-24, his-3,
his-32, hlh-14, hlh-16, hmg-1.1, hsp-16.41, ify-1, ins-2, inx-2, isw-1, jmjd-3.2, K01A6.5, K02B12.2, K03H1.7, K04G2.10, K07A1.15, K12H6.6, kbp-2, kle-2, knl-2, kvs-2, lbp-1, lelo-3, lelo-4, lig-1, lin-32,
lin-35, lin-53, lron-11, M01D1.12, M03B6.4, M163.8, mcm-2, mcm-3, mcm-4, mcm-5, mcm-6, mcm-7, mdf-2, mel-28, mis-12, mix-1, mom-5, ndc-80, ngn-1, nhr-67, nop-1, olrn-1, orc-1, orc-3, pcmd-1,
pcn-1, pif-1, pola-1, pold-2, pri-2, pup-2, R04A9.7, rba-1, rbm-3.1, rbm-3.2, rfc-3, rfc-4, rga-4, rgs-11, rif-1.1, rnr-1, rnr-2, rnst-2, rol-8, rpa-1, rpa-2, rsa-2, sas-5, sas-7, sdz-14,
sdz-28, sdz-4, sdz-5, set-1, sgo-1, skpt-1, skr-21, smc-4, smo-1, spdl-1, sptf-1, srt-28, srt-41, srt-42, srx-50, sto-1, sws-1, T02G6.5, T03F1.6, T04D1.2, T05D4.2, T19C3.5, T19H12.2, T24B8.3, T24C4.2,
T25E12.6, T27A1.2, T27F6.1, T27F6.10, T28C6.10, tim-1, tir-1, toe-2, tofu-6, top-2, tost-1, trr-1, trt-1, tyms-1, unc-39, unc-61, unc-84, vrk-1, W04A8.1, W04A8.3, W08F4.13, Y106G6H.16, Y116F11A.1, Y17G9B.11, Y17G9B.2,
Y23H5A.2, Y27F2A.8, Y37E3.30, Y41D4A.3, Y45G5AM.5, Y45G5AM.7, Y46G5A.8, Y47D3A.1, Y47G6A.31, Y51H7C.15, Y69A2AR.28, Y71F9AL.6, Y71F9AL.7, Y75B8A.18, Y82E9BR.1, Y82E9BR.17, Y94H6A.3, zeel-1, zen-4, zig-4, zip-7, zip-8, ZK930.6, ztf-11, zyg-9

Structure: AWC
Neuron class of two ciliated neurons with large, flattened, sheet-like endings that are associated with the sheath cells of the amphid sensilla.
Identifier: WBbt:0005672
Parent terms: is a amphid neuron; is a odorsensory neuron
Child terms with annotated genes: AWCR (396); AWCL (583); AWC-ON (211); AWC-OFF (223)
